membrane depolarization during Purkinje myocyte cell action potential
Macaca mulatta, Gene Ontology annotations

The process in which Purkinje myocyte membrane potential changes in the depolarizing direction from the negative resting potential towards the positive membrane potential that will be the peak of the action potential.

Identifier: GO:0086047
Parent terms: is a membrane depolarization during cardiac muscle cell action potential; part of Purkinje myocyte action potential
Aspect: biological process
Evidence codes: IEA electronic annotation

Genes annotated directly (2):
- SCN5A (sodium voltage-gated channel alpha subunit 5): involved in, IEA
- TRPM4 (transient receptor potential cation channel subfamily M member 4): involved in, IEA
